# Lofgren Syndrome

Organism: Homo sapiens
Source: miEAA, HMDD precursor

microRNAs (7):
hsa-mir-146a hsa-mir-150 hsa-mir-21 hsa-mir-212 hsa-mir-340 hsa-mir-425 hsa-mir-93
